GO term: V1A vasopressin receptor binding
Species: Canis lupus familiaris
Database: Gene Ontology annotations
Description: Binding to a V1A vasopressin receptor.
Identifier: GO:0031894
Parent terms: is a vasopressin receptor binding
Aspect: molecular function
Evidence codes: IBA biological aspect of ancestor; IEA electronic annotation

Genes annotated directly (2):
- AVP (arginine vasopressin): enables, IBA; IEA
- OXT (oxytocin/neurophysin I prepropeptide): enables, IEA
